microRNA set: Ptp4a2
Species: Rattus norvegicus
Database: miEAA, miRTarBase mature

microRNAs (1):
- rno-miR-290
